GO term: damaged DNA binding
Species: Rattus norvegicus
Database: Gene Ontology annotations
Description: Binding to damaged DNA.
Identifier: GO:0003684
Parent terms: is a DNA binding
Child terms with annotated genes: oxidized DNA binding (11); DNA-(abasic site) binding (2); single-strand break-containing DNA binding (3)
Aspect: molecular function
Evidence codes: IBA biological aspect of ancestor; IDA direct assay; IEA electronic annotation; IMP mutant phenotype; ISO sequence orthology; ISS sequence or structural similarity

Genes annotated directly (7):
- Pcna (proliferating cell nuclear antigen): enables, ISS; IEA; ISO
- Ddb1 (damage-specific DNA binding protein 1): contributes to, ISO | enables, IMP PMID:12145536
- Cul4b (cullin 4B): contributes to, ISO
- Polb (DNA polymerase beta): enables, IDA PMID:12388548
- Ddb2 (damage specific DNA binding protein 2): contributes to, IBA; ISO | enables, IEA
- Parp1 (poly (ADP-ribose) polymerase 1): enables, ISS; IEA; ISO
- Ogg1 (8-oxoguanine DNA glycosylase): enables, IDA PMID:9801319; IEA; ISO

Genes annotated directly: enables, IBA (6):
Dclre1a Dclre1b Ercc4l1 Smc6 Rpa3l1 Dclre1c

Genes annotated directly: enables, IEA (15):
- Rad23a (RAD23 nucleotide excision repair protein A)
- Neil1 (nei-like DNA glycosylase 1)
- Xrcc5 (X-ray repair cross complementing 5)
- Xrcc1 (X-ray repair cross complementing 1)
- Rps3l1 (ribosomal protein S3 like 1)
- Rad23b (RAD23 nucleotide excision repair protein B)
- Xndc1n (XRCC1 N-terminal domain containing 1, N-terminal like)
- Neil2 (nei-like DNA glycosylase 2)
- Trpc2 (transient receptor potential cation channel subfamily C member 2)
- Polk (DNA polymerase kappa)
- Rev1 (REV1, DNA directed polymerase)
- Neil3 (nei-like DNA glycosylase 3)
- Xrcc6 (X-ray repair cross complementing 6)
- Poli (DNA polymerase iota)
- Polh (DNA polymerase eta)

Genes annotated directly: enables, ISO (39):
H2ac10 Msh3 Ep300 H2ac25 Hist2h2aa2 Rpa1 Brme1 Hist1h2an Hist1h2ai Hmgb1 Tp53bp1 Hist1h2ac Hist1h2ah Kdm4d Aptx H2ac23 Cry2 Hmgb2 Hmgb2l2 hist1h2ail2 Msh2 Hmgb2l1 H2ac21 Rps3 Parp2
H2ac4 H2ac12 H2aj Sirt6 Ercc5 Hist1h2al1 Sde2 H2ac20 Hist1h2af H2ax Cyren H2ac1 LOC100910554 H2ac18

Genes annotated directly: enables, IEA; ISO (7):
Ercc1, Msh6, Nthl1, Tp63, Ung, Xpa, Xpc

Genes annotated directly: enables, IBA; ISO (5):
- Rpa3 (replication protein A3)
- Rbbp8 (RB binding protein 8, endonuclease)
- Nbn (nibrin)
- Ercc4 (ERCC excision repair 4, endonuclease catalytic subunit)
- Brca1 (BRCA1, DNA repair associated)

Genes annotated directly: enables, ISS; ISO (5):
Apex1, Aunip, Crebbp, Pold1, Rpa2

Further genes annotated to more specific terms (6):
Blm, Hmces, Mutyh, Pot1, Recql4, Wrn
